Fanconi renotubular syndrome 3
Xenopus tropicalis, Alliance of Genome Resources disease annotations

A Fanconi syndrome that is characterized by characterized by rickets, impaired growth, glucosuria, generalized aminoaciduria, phosphaturia, metabolic acidosis, and low molecular weight proteinuria and that has material basis in heterozygous mutation in the EHHADH gene on chromosome 3q27.

Identifier: DOID:0080759
Synonyms: EHHADH-RELATED CONDITION; Fanconi syndrome 3; FRTS3
Parent terms: is a autosomal dominant disease; is a Fanconi syndrome
Evidence codes: IEA electronic annotation

Associated genes (1):
- ehhadh (enoyl-CoA, hydratase/3-hydroxyacyl CoA dehydrogenase): implicated via orthology, IEA based on EHHADH (Hsa)
